Organism: Mus musculus
Source: Alliance of Genome Resources disease annotations
Evidence codes: IEA electronic annotation

Associated genes (1):
- Il2ra (interleukin 2 receptor, alpha chain): implicated via orthology, IEA based on IL2RA (Hsa)

Disease: type 1 diabetes mellitus 10
A type 1 diabetes mellitus that has material basis in mutation of the IL2RA gene on chromosome 10p15.1.
Identifier: DOID:0110749
Synonyms: IDDM10; insulin-dependent diabetes mellitus 10; T1D10
Parent terms: is a type 1 diabetes mellitus
